# nemaline myopathy 6

Organism: Homo sapiens
Source: GenCC gene-disease validity submissions

Genes (1):
- KBTBD13 (kelch repeat and BTB domain containing 13): moderate (autosomal dominant, Ambry Genetics); definitive (autosomal dominant, ClinGen) PMID:21109227 PMID:25783436; strong (autosomal dominant, Labcorp Genetics (formerly Invitae)) PMID:11731279 PMID:20301465; limited (unknown, Labcorp Genetics (formerly Invitae)) PMID:28403181 PMID:31167812; 2 more

Identifier: MONDO:0012237
